Relations of Saccharomyces cerevisiae PWP1 in curated interaction databases, through Pathway Commons

PWP1 interacts with BMS1 (IntAct) [PMID 16429126]; CAP1 (IntAct/BioGRID) [PMID 16429126]; CAP2 (IntAct/BioGRID) [PMID 16429126]; CCT2 (IntAct/BioGRID) [PMID 11805837]; CCT3 (IntAct/BioGRID) [PMID 11805837]; CCT4 (IntAct) [PMID 11805837]; CCT5 (IntAct/BioGRID) [PMID 11805837]; CCT6 (IntAct/BioGRID) [PMID 11805837]; CCT7 (IntAct) [PMID 11805837]; CCT8 (IntAct) [PMID 11805837, 16429126]; CMD1 (IntAct/BioGRID) [PMID 16429126]; ELA1 (IntAct/BioGRID) [PMID 11805837]; ENO1 (IntAct) [PMID 11805837]; ENO2 (IntAct/BioGRID) [PMID 11805826, 16429126]; FAS1 (IntAct) [PMID 16429126]; GAR1 (IntAct/BioGRID) [PMID 18467557]; HAS1 (IntAct) [PMID 16429126]; IDH1 (IntAct) [PMID 11805837]; IMD3 (IntAct) [PMID 16429126]; IMD4 (IntAct) [PMID 16429126]; KNS1 (IntAct/BioGRID) [PMID 20489023]; LSG1 (BioGRID) [PMID 24636992]; MCM5 (IntAct) [PMID 16429126]; MCM7 (IntAct) [PMID 16429126]; MLC1 (IntAct) [PMID 16429126].
PWP1 interacts with MRPL10 (IntAct) [PMID 16429126]; MRPL15 (IntAct) [PMID 16429126]; MRPL16 (IntAct) [PMID 16429126]; MRPL20 (IntAct) [PMID 16429126]; MRPL22 (IntAct) [PMID 16429126]; MRPL23 (IntAct) [PMID 16429126]; MRPL28 (IntAct) [PMID 16429126]; MRPL35 (IntAct) [PMID 16429126]; MRPL39 (IntAct) [PMID 16429126]; MRPL51 (IntAct) [PMID 16429126]; MUS81 (IntAct/BioGRID) [PMID 11805837]; NIP7 (IntAct) [PMID 16429126]; NOC4 (BioGRID) [PMID 29361028]; NOP2 (IntAct) [PMID 16429126]; NOP58 (BioGRID) [PMID 21558325]; RAD53 (IntAct) [PMID 16429126]; RNR2 (IntAct) [PMID 16429126]; RNR4 (IntAct) [PMID 11805837, 16429126]; RPF1 (IntAct) [PMID 16429126]; RPF2 (IntAct/BioGRID) [PMID 23788678, 24636992, 28115637]; RPL23A (IntAct) [PMID 16429126]; RPL27A (IntAct) [PMID 16429126]; RPL3 (IntAct) [PMID 16429126]; RPL5 (IntAct) [PMID 16429126]; RRP12 (IntAct/BioGRID) [PMID 16429126].
PWP1 interacts with SEN1 (IntAct) [PMID 18342605]; SHQ1 (IntAct) [PMID 16429126]; SMC3 (IntAct) [PMID 16429126]; SSA1 (IntAct/BioGRID) [PMID 19536198, 26217697]; SSA2 (IntAct) [PMID 16429126, 19536198]; TCP1 (IntAct/BioGRID) [PMID 11805837]; TPS2 (IntAct) [PMID 16429126]; TYW1 (IntAct/BioGRID) [PMID 11805826, 16429126]; URB1 (IntAct) [PMID 16429126]; URB2 (IntAct) [PMID 16429126]; USO1 (IntAct) [PMID 16429126]; VAC14 (IntAct) [PMID 16429126]; XRN1 (IntAct) [PMID 16429126].